Organism: Candida albicans SC5314
Source: Gene Ontology annotations
Aspect: biological process
Evidence codes: IBA biological aspect of ancestor

Genes annotated directly (1):
- FAD1 (FMN adenylyltransferase): involved in, IBA

GO term: FAD biosynthetic process
The chemical reactions and pathways resulting in the formation of FAD, the oxidized form of flavin-adenine dinucleotide.
Identifier: GO:0006747
Synonyms: FAD anabolism; FAD biosynthesis; FAD formation; FAD synthesis; oxidized flavin adenine dinucleotide biosynthesis; oxidized flavin adenine dinucleotide biosynthetic process
Parent terms: is a FAD metabolic process; is a flavin adenine dinucleotide biosynthetic process
